Organism: Rattus norvegicus
Source: Gene Ontology annotations
Aspect: biological process
Evidence codes: ISO sequence orthology

Genes annotated directly (2):
- Rab27a (RAB27A, member RAS oncogene family): acts upstream of or within, ISO
- Myo7a (myosin VIIA): acts upstream of or within, ISO

Further genes annotated to more specific terms (14):
Dctn2, Rab17, Rab11b, Bloc1s5, Asip, Gpr143, Rab1a, Bloc1s3, Dctn1, Bloc1s6, Map2k1, Mreg, Myo5a, Rab11a

GO term: pigment granule transport
The directed movement of pigment granules into, out of or within a cell, or between cells, by means of some agent such as a transporter or pore.
Identifier: GO:0051904
Synonyms: pigment granule translocation
Parent terms: is a transport; is a pigment granule localization; is a establishment of pigment granule localization
Child terms with annotated genes: melanosome transport (15)
